Organism: Rattus norvegicus
Source: Gene Ontology annotations
Aspect: molecular function
Evidence codes: IDA direct assay

Genes annotated directly (1):
- Slc2a4 (solute carrier family 2 member 4): enables, IDA PMID:12417639

GO term: D-glucose uniporter activity
Enables the transfer of a solute or solutes from one side of a membrane to the other according to the reaction: D-glucose(out) = D-glucose(in).
Identifier: GO:0015304
Synonyms: glucose uniporter activity
Parent terms: is a hexose uniporter activity; is a D-glucose transmembrane transporter activity
